microRNA set: GO0000281 cytokinesis after mitosis
Species: Mus musculus
Database: miEAA, miRWalk GO mature

microRNAs (17):
- mmu-miR-223-3p
- mmu-miR-301b-3p
- mmu-miR-297a-5p
- mmu-miR-340-5p
- mmu-miR-574-5p
- mmu-miR-190a-5p
- mmu-miR-30e-5p
- mmu-miR-362-5p
- mmu-miR-425-5p
- mmu-miR-181a-5p
- mmu-miR-758-3p
- mmu-miR-136-5p
- mmu-miR-15a-5p
- mmu-miR-24-3p
- mmu-miR-26a-5p
- mmu-miR-124-3p
- mmu-miR-9-5p
